RELB
Homo sapiens, Enrichr library BioPlex 2017

Set type: proteins that physically interact with the named protein or belong to its complex
Resource: http://bioplex.hms.harvard.edu/

Genes (14):
- SMARCD2 (SWI/SNF related BAF chromatin remodeling complex subunit D2)
- CTBS (chitobiase)
- KLHL20 (kelch like family member 20)
- NFKBIA (NFKB inhibitor alpha)
- TNIP2 (TNFAIP3 interacting protein 2)
- NFKB1 (nuclear factor kappa B subunit 1)
- SMARCA2 (SWI/SNF related BAF chromatin remodeling complex subunit ATPase 2)
- REL (REL proto-oncogene, NF-kB subunit)
- RELA (RELA proto-oncogene, NF-kB subunit)
- NFKBIE (NFKB inhibitor epsilon)
- SMARCD3 (SWI/SNF related BAF chromatin remodeling complex subunit D3)
- SMARCC2 (SWI/SNF related BAF chromatin remodeling complex subunit C2)
- NFKB2 (nuclear factor kappa B subunit 2)
- SMARCD1 (SWI/SNF related BAF chromatin remodeling complex subunit D1)
